Organism: Homo sapiens
Source: ChEA3 tissue library, adipose
Content: genes co-expressed with the factor in samples of this tissue

Co-expressed genes (300):
SGK1, HEG1, GSDME, QSOX1, SULF1, PDPN, CDH2, GADD45B, PODNL1, PDE1C, CCN1, RAB33A, CLCF1, VTN, NFKBIZ, CLSTN1, IER2, TGIF1, CMKLR2, THBS1, ADGRG6, ANTXR1, SNAI1, FZD7, SLC9A7P1,
PPP1R15A, CBS, LYPD6, THBS2, PTK7, ITPRIP, SSTR1, GALNT10, GLI2, PVR, EZR, WEE1, JUNB, IER3, NGF, LIMS4, NFASC, CHSY1, KCNK1, SLC12A8, SLC38A2, ADAMTS1, KRT18, MICAL2, GDF6,
DOK4, FER1L4, SCARF2, PTPRH, COL16A1, P4HA3, BAMBI, NR4A1, KCTD15, MEX3B, MYC, SMYD3, SERTAD1, HHIPL1, SBNO2, MELTF, SH3BP4, KRT87P, ADGRD1, BNC1, HES1, GPRC5A, SPOCK1, SERPINE2, HOMER1,
DUSP2, SLC2A3, SLC38A1, MTHFD1L, CHAC1, PRR15, KCNE4, ENTPD7, CXCL2, MTHFD2, COL5A1, DACT1, WHRN, BHLHE40, VASN, PLK3, CUX1, ASPHD1, ARNT2, SLC7A5, ITGA11, KRT7, MEGF6, COLGALT2, ANKRD37,
DSP, CSRP1, SLFNL1, FOSL2, ADM2, OSR1, SPEG, NPY4R, TXNRD1, SNX25, CFB, PTGIS, GADD45A, RUSC2, PAK4, ZSWIM4, BRSK1, CLEC11A, CEMIP, EPS8L2, MARCHF4, MGARP, P4HA2, CNNM4, MAFG,
WT1, EIF4A3, NALCN, B4GALT4, MYRF, TEAD3, TPM1, SLC16A3, ITGB8, GARS1, ARL4D, PIP5K1A, DEPTOR, DKK1, LRP12, TNFRSF12A, SH3RF1, ID3, PTTG1IP, CREB3L1, NR2F1, RP11-196G11.1, FN1, NTNG2, ID2,
PYCR1, HERPUD1, STC2, KNDC1, COL12A1, CCDC74A, TMEM98, CRISPLD2, AFAP1, GLS, MFSD2A, TCEAL3, PTN, EXT1, IER5L, POFUT2, SLC4A3, UGDH, GJA1, ACTBP9, CPLANE2, LMO7, PPRC1, B3GNT9, SIPA1L1,
METRNL, TIMP1, CNN1, MIF, JMJD6, CCL11, GAS1, ASNS, PCDHGB5, CERCAM, BGN, FZD8, SARDH, DSE, DNAJC1, PDLIM7, INHBA, SPATA2L, C8orf88, TPBG, NPY4R2, SPHK1, RRBP1, CCDC71L, C11orf96,
PTGS1, SEL1L3, DUSP1, EMILIN1, ELK1, ALPK2, STT3A, KLF16, NNMT, ABC7-42404400C24.1, WNK4, HAPLN1, SLC3A2, PDLIM2, JOSD1, FAM110C, NREP, BASP1, PAPSS2, NR4A3, REXO2, H1-9P, GLT8D2, MLLT1, RDH10,
MYH10, C3orf52, SACK1G, INMT, SACK1H, C9orf50, FKRP, PRSS23, SLC7A1, FLNC, HSD17B6, PDLIM4, FLRT2, CCL21, MRC2, SERPINH1, KDM5B, MEIS3, SLC39A14, FOSB, CGN, SEC24D, MARS1, CH507-42P11.8, PABPC1L,
PLPP4, BCAR1, GRAMD2B, FKBP11, TPM2, CLIC3, NKX3-2, ERN1, FBLIM1, CEBPD, PAPPA2, RAI14, EFEMP2, MAFK, UNC5B, ROR2, MN1, P4HA1, AJUBA, THSD4, SLC6A9, CTPS1, KCTD17, PRNP, SRF,
FEZ1, EPS8L1, DZIP1, FAM167A, TRPV4, CCN2, PRKCA, SHROOM3, PNMA2, VEGFC, CCL26, CBARP, TLCD3A, CKAP4, MIDN, CBX4, ASTN1, GDF15, PANX2, P3H4, ANXA8L1, CHST14, ZNF281, SHMT2, PLAUR

Transcription factor: GATA6 (GATA binding protein 6)
